xenobiotic metabolic process
Canis lupus familiaris, Gene Ontology annotations

The chemical reactions and pathways involving a xenobiotic compound, a compound foreign to the organism exposed to it. It may be synthesized by another organism (like ampicilin) or it can be a synthetic chemical.

Identifier: GO:0006805
Synonyms: xenobiotic metabolism
Parent terms: is a metabolic process; part of cellular response to xenobiotic stimulus
Child terms with annotated genes: xenobiotic catabolic process (10)
Aspect: biological process
Evidence codes: IBA biological aspect of ancestor; IEA electronic annotation; ISS sequence or structural similarity

Genes annotated directly (3):
- ABCB11 (ATP binding cassette subfamily B member 11): involved in, ISS; IEA
- CYP21A2 (cytochrome P450c21): involved in, IBA
- FMO4 (flavin containing dimethylaniline monoxygenase 4): involved in, IBA

Genes annotated directly: involved in, IBA; IEA (19):
A0A8I3NZF8, A0A8I3P4K2, CYP2B6, CYP2D15, CYP2D6, CYP2E1, CYP2F1, CYP2J2, CYP2S1, CYP2U1, CYP2W1, FMO2, GSTA4, LOC119865014, LOC476453, LOC481841, LOC484492, LOC610105, LOC610304

Genes annotated directly: involved in, IEA (23):
AADAC AHR AHRR BPHL CYP1A1 CYP1A2 CYP26A1 CYP26B1 CYP2A13 CYP2A7 CYP2C18 CYP2C41 CYP46A1 CYP4B1 GSTO2 GUK1 LOC100688697 LOC474938 SULT1B1 SULT1C3 SULT1C4 TPMT VKORC1

Further genes annotated to more specific terms (4):
ACAA1, A0A8I3MNN2, NUDT15, PRKCE
